POLR2A GM10847 hg19
Homo sapiens, Enrichr library ENCODE TF ChIP-seq 2015

Set type: target genes near binding peaks of a transcription factor in ChIP experiments
Resource: http://genome.ucsc.edu/ENCODE/downloads.html

Genes (2000):
NDUFAB1, CDC50A, FASTKD5, ADAT1, VAMP4, ZFAND2B, COPS6, PDE12, TAF12, EMC6, TINF2, ADH5, COMMD2, PEDS1-UBE2V1, GRK6, GPAM, TATDN2, IL6ST, CHMP2B, DNAJC19, RPAP1, SRSF3, SC5D, ETHE1, KIF9,
HLA-DQA1, RRM2, NUSAP1, CEP131, UPF3B, ERP44, ZFP3, NDUFA5, SRRM1, ENTPD6, MCOLN1, TEFM, GOPC, IER5L, EIF6, SNX27, LPCAT3, RRP1B, SGO2, PML, CERS5, SNX19, CCS, RYK, HNRNPM,
TMEM97, PDK1, MYBL2, FBN1, TCF25, SRP68, ZSCAN30, PPIB, IFI6, NOP14, OTUD6B, MED8, MTF2, SNHG8, ZNF3, PAXX, DDX51, RPL23, EIF3E, WRNIP1, SKIC3, TIFA, MDM4, TNFRSF13B, SNORA57,
TMEM41A, UBE4A, CCDC7, WDR54, EIF2AK1, VPS53, ORAI3, THOC5, CEP192, GPX1, CD164, SNHG9, SH3TC1, TPRKB, PPCS, CARS1, SHMT1, TGS1, SLC25A44, ZSWIM1, MCMBP, CSTF1, NUDT9, TOMM22, UBA6-DT,
WDR33, UGGT2, WASHC2C, SRXN1, TSPYL2, FBXL9P, ETAA1, HMOX1, DTL, IL4I1, GFOD2, SMIM13, EXOSC3, ZC3HAV1L, EIF5B, ASAH2B, LRCH1, CCDC97, SPIN3, TVP23B, SLC38A6, INO80, LIME1, TMCO4, IRAK1,
SMYD4, TBCE, EDRF1, SPRYD7, DNAJC25, RAB3GAP2, STAG1, C8orf82, NFE2L1, EXOSC7, SERINC1, DPP3, PRRG4, NAP1L4, NCBP3, PIGK, PLEKHM1P1, POLG, ARMC6, METTL25, FLJ40852, CHUK, POP1, MRPL20, RPS13,
FDFT1, ZSCAN23, RSL1D1, ULK1, POLR2K, GGA2, CCDC127, EPG5, C22orf23, STAT5B, MED1, BBS7, FSAF1, NDUFA12, ATG4B, INTS12, C16orf54, FKBP4, PGGHG, ANKRD34A, NRM, HLA-L, GOLGB1, LOC100129917, FECH,
SRSF10, ATM, CRTC1, OGFRL1, PDXDC1, LIN7C, DONSON, BRPF1, MECR, MCTS2, SRPK1, KCTD18, NAPB, ZNF346, SAMM50, NOL10, MAGOH, ERLEC1, H2BC17, EIF1B, UXS1, EOGT, NFS1, CYB5B, SLC46A3,
ATP6V1F, ARL16, SMYD3, MELTF, HCFC2, E2F4, UNC50, HSPE1-MOB4, RAF1, ZNF180, SSH2, HDAC10, FSIP1, METTL14, FCHSD1, EFHC1, DCTPP1, RHOT2, LOC284648, AKAP9, TMEM147, TMEM273, ATP5MG, CAT, AP3B1,
SRP19, RPS9, MTHFR, FBXO5, ZNF761, YLPM1, PEX12, ACP2, SEMA7A, MZT1, GOLPH3, IFT88, TMCO1, TOP1, AGL, SENP2, KLHDC4, SEC62, ATIC, FOXRED1, IKZF5, ZCCHC7, TAF11, SPOUT1, LOC144486,
RPL9, DCPH1, ZNF674, PEX19, ANAPC11, SMNDC1, SHARPIN, NBEAL2, DNAJC11, EPN1, GOLGA2, NRDC, PORCN, MARS2, PDCD1, ZNF837, NUFIP1, SLC35E3, PRKAR2A, RALBP1, SHKBP1, ARL8A, CNPPD1, TRMT61A, GGH,
PSMD9, QARS, DOLPP1, SMAD5, UBTD2, MPV17, PRICKLE3, FBXO45, SQOR, SLC7A5P1, RPL39, WDR5B, POLR3D, ECD, COMT, SWAP70, DBNL, UBQLN1, PDS5B, BTBD7, NOM1, ABI2, ARL2BP, ZNF397, SMARCC1,
AURKA, GINS4, RPS19BP1, C5orf63, NAA20, TET2, ACTR3B, SUV39H1, CEP170, PEBP1, JMJD7, SIN3B, C16orf46, METTL15, MIR2861, RRM1, NDEL1, POLR2L, FKBP15, RBM25, ATG4C, FNDC3B, SLC11A2, PTRHD1, PRELID3A,
COA5, RPL27, PLOD1, YTHDC2, TCTN1, NDUFB6, CNDP2, LIPA, DCP1A, KAT8, FAM110A, RAB23, BCL2L2, SLC25A12, DNAJC25-GNG10, USP38, SMPD1, TESK2, TRMT44, SDHC, AKAP17A, LCLAT1, INKA2, SAPCD2, DGCR8,
ERV3-1, PCYT1A, TUSC2, NCOA3, LOC339803, DENND4A, WBP2NL, SUPT3H, GSTM1, CHST12, INTS13, ZNF333, LOC401588, TAF7, UBXN8, PFKL, TUBE1, SEPTIN10, SEC16A, SNU13, EFHD2, RPAP2, TATDN1, YKT6, EPM2AIP1,
CPSF4, ZWINT, TTC21B, PAM16, NUDT1, SPIDR, MYL12A, EIF4EBP3, CYCS, SDHA, MIMS1, FLJ30679, NOB1, RNF115, HSDL2, CFAP68, DNAJC30, PSMA2, SDHAF1, LOC100507466, CHMP1B, SEC61A1, BCAS2, CCSER2, UBL5,
LEKR1, PSME3IP1, SACM1L, PRKCB, ZNF845, ZNF501, COX14, ZBTB3, MAGOHB, SLC66A2, TALDO1, SKA3, TMEM35B, JRK, STK16, RFWD3, NSMCE3, AREL1, ZNF780B, ZNF791, AIMP2, MCPH1, RPL14, C5orf15, ALKBH2,
POM121, KDM5A, AP4B1, ZFAT, CDS2, DHX35, LOC100507266, DNAL1, C19orf48P, GXYLT1, GDI2, NOL6, PACC1, CISD1, ADCK5, FHOD1, ZNF76, NUP214, PSPC1, RPL36AL, ZNF846, RAB10, MRPS16, COX10, CHD4,
HGS, CEP70, PREP, UGGT1, ARFIP2, DEPDC4, ZNF367, RNF11, ADAM22, DIAPH3, HEATR1, GRPEL1, UPF1, CC2D1A, RNF41, UVRAG, LRRC8A, MRM2, ZNF765, DGCR6L, NSL1, FZD3, ERCC6, SLC38A10, IDE,
NUDT21, FOXK2, HSD17B11, PIGX, MNX1-AS1, RAB11B, DENND10P1, NEDD1, COQ9, LDHB, TBC1D15, PPP1CC, ZBTB6, MARCHF7, ACER3, WWP2, WASHC2A, INTS14, HACD3, ZBTB24, PSPH, LOC100286844, TADA3, SIKE1, METTL18,
ANKZF1, PEDS1, SLMO2-ATP5E, PEG10, PGAP2, PRORSD1P, INTS1, ORAI2, ZBTB4, ZNF184, RECQL4, ZNF202, BUB1, RND1, ZFAND5, ZSCAN9, PILRB, ERMAP, PPARGC1B, STX16, RPIA, ZKSCAN1, SPATA2, PAN2, IPO13,
KXD1, SETD4, SEC31A, TIMM29, LTN1, CALU, VPS37C, CRLF3, NDUFA11, STMP1, CDADC1, CENPO, PDK3, NDUFB1, ABCC4, PCGF3, RNF114, HNRNPA1L2, DLST, TRIP4, SCARB2, ZNF296, ASB1, PFDN2, NUP205,
RCSD1, RABGAP1, SH3BGR, TMEM183BP, JMJD6, GET4, DDX12P, GRPEL2, KLHL18, DLGAP5, EMC2, MRPS15, NAGA, MRPS35, LOC728730, ERICH5, PTMA, THEM6, TASOR2, FSD1L, MAPKAP1, PSMC6, DBT, RCN2, GTF3C5,
MIS18A, PPFIA1, GABPB1-IT1, ICAM3, ATOX1, PWP1, MIR4707, C7orf25, ZNF23, CCDC34, MRPS7, MRPS17, ATP6V0E1, DELE1, PIGH, DNTTIP1, ACSF3, LOC100130855, TOP6BL, RBM5, NME6, CTNNBL1, BBLN, COX18, WDR90,
ARL5A, RHBDD2, ITPR1, HAUS8, ZNF92, PRPF18, POLR1H, CYB561D2, UBE2F-SCLY, VPS72, AKR7A2, IL17RA, NDUFS8, NUDT16, STK4, FBL, LOC147804, SLC25A46, RAB9A, NLN, SLAIN2, IBA57, JMJD4, AMDHD2, NIT1,
OLA1, CREB3, TXNL4A, VPS11, SAR1B, UBR3, TOPBP1, MAVS, TRIM4, CPSF1, RAC2, LOC100289230, LOC283481, PTMS, MRPL39, DDB1, GAS5, HSPE1, ZFAND1, SSR2, POP5, CIAO1, CLCN7, RNGTT, CCDC159,
UBXN1, RPUSD3, MPI, CPAP, TUBA1C, FAM149B1, NAA30, MINDY2, PRR14L, TRAPPC2L, RPE, ACTN4, TIMMDC1, FBXL8, FGD2, RAB5B, TELO2, MRPL50, FLJ37035, SYNJ1, TMEM41B, RHOB, DHODH, HAX1, ITGAV,
CIAO2B, SMIM29, MCCC2, SMC5, CCDC107, NUDT3, BAG4, ATP6V1C1, TAF2, LOC100131067, RIT1, UBA3, DDX23, MARF1, CENPK, CDK5RAP1, IDH3B, USP45, RFT1, TGDS, EOLA1, ZNF773, ZNHIT2, C1QBP, PAQR3,
ATF7IP, DECR2, OSER1, NUTF2, SLC25A17, UBE2T, CTSD, SP100, DNTTIP2, ADARB2, ACAD10, DPH5, ATP5MK, NUP133, FAM111A, MNT, SASH3, POFUT3, PIGM, RPS21, PMS2P3, KCTD13, RBM4, GNPAT, NRF1,
ZNF398, SEC63, KICS2, NXF1, MOCS2, SMIM15, HPS6, RAB8A, SMIM20, P2RY8, POLDIP2, TTC27, ACSL4, GRB2, TOMM7, MAST3, R3HCC1, TM7SF3, DCUN1D4, PLEKHO1, NEK4, CRK, MELK, RBM22, SGTA,
LOC401431, MCM5, MTCH2, ASH2L, NBAS, CTNS, TEX10, PRXL2B, BLNK, SLC35G1, TEDC2, EDC3, PAQR8, HMGXB3, AACS, TMEM14B, CDK11A, SHQ1, JMJD7-PLA2G4B, LAMTOR2, RARS2, RWDD4, SEPTIN7P9, ZNF45, IWS1,
RNASEH2A, RBX1, SPTLC1, RETSAT, SS18L2, NENF, ATRIP, EEF2K, SLC2A4RG, CHAF1A, CLK2, RNF166, STN1, PDCD7, METTL9, TMEM42, RRN3, TRIM14, NDUFAF1, DDX54, ASB3, HIGD2B, FAM218A, RBM14-RBM4, TMEM134,
PRDM1, PALS1, TNFAIP3, CEP350, LARS1, SAP30L-AS1, URB1-DT, INIP, SRRD, NUCB2, PUF60, SP2, NSMCE1, SURF1, NTHL1, ACAT1, VWA8, MALSU1, ZCCHC9, CNTROB, EML4, SS18, VPS16, SELENOO, AGO3,
EDC4, CCNT2, ZNF213, SWT1, CHCHD3, ULK3, MTHFD1, ZNF22-AS1, KIAA0753, AGPS, TFAM, SPPL2B, PPP4R1, RPL30, PIF1, ZNF564, MRPL22, CDKN2AIP, UBE2A, UFSP1, RPL24, SMIM26, CNNM4, SREBF2, PCED1A,
FGFR1OP2, MAP3K7, EIF3D, RAD23A, PAFAH1B2, MKNK1, RPL13AP5, NT5DC3, LMNB2, PRPF4, SNHG29, GAK, IFT80, AP3M1, ZNF207, ATG4D, WDR44, RBM12B, CENPC, STAG3L4, PIGG, THOP1, SPI1, NUP107, SNRNP48,
MRPL30, C1GALT1, TLNRD1, SLC25A16, NHLRC2, TAB1, TRAK2, AGBL2, SNRK, RPL10, RIC1, ACY1, MEAF6, GUSB, USP14, GNPTG, TSPYL5, CCDC93, DHRS1, KIF2A, SPTSSA, ALAS1, DDX19A, MED28, MAEA,
LOC100272217, PRKAB2, LOC100507634, METTL16, DPH3, KRABD4, KIF2C, RBM17, GPN3, PRCP, GBF1, BCKDHB, PABPC1L, TAOK3, RPS29, BTBD6, TMEM183A, CCDC71, GOSR1, VPS4B, CFAP20, INPP4A, UBE2F, CDCA5, LYN,
LOC220729, YAE1, ZNF277, TXNDC12, NLRC3, MRPS10, ENDOD1, TICRR, BPTF, MIR4442, TEX22, PCCA, GEMIN5, RTRAF, ETFA, DRG2, PUM1, MPLKIP, ZC3H7B, MCAT, LOC100134713, CSTF3, ZNF408, SLC30A9, BTF3,
SCAF4, EIF1AX, FAM117A, NUP155, TRAF6, SRP72, HIVEP1, SLC30A7, AHCYL1, RPL3, WDFY2, RNF167, TOR1A, C11orf58, HAUS5, USP8, LOC645212, SAFB2, COCH, ABHD17A, TWSG1, RIPK2, ZNF445, ERF, LAP3,
THSD1P1, STXBP2, LOC389247, LOC100505826, RICTOR, NUP160, DGAT1, POLR2F, ZNF18, SPOPL, NCAPH2, PDSS1, RPS3A, STX16-NPEPL1, PACRGL, BUD13, GFM2, KCTD5, LOC253039, TMEM135, STOML2, ABRAXAS2, ARHGAP10, PGAP1, PRPF3,
GALNT11, RARS1, ANAPC4, CHAC2, WDR24, SELENOW, ZNF251, H2BC12, PCCB, GIN1, SUMF1, PDP2, LXN, SUGT1, TOMM70, POLR2I, SNX29, ATF7IP2, VAC14, LRWD1, ZC3H18, INTS11, ZNF740, TMEM143, SAR1A,
KANSL2, VPS4A, COPS9, ERO1B, RAB11A, DXO, ATP5MF, SLC19A2, GON4L, TOR1B, DDX39A, SRSF6, MRPL28, ANXA11, ERCC1, DPM3, UBE2V2, DAP, RNF207, RPLP0, COQ5, PFKFB3, FAHD2A, FKTN, AKAP8L,
C11orf24, KAT2A, SMIM7, UBE2J2, LSM10, TENT4B, TPD52L2, ZNF431, BLOC1S3, UEVLD, KRIT1, PBRM1, MIDEAS, DHDDS, KPNA5, ATG10, PTAR1, VPS28, FAM3C, MARK3, ABHD5, MIOS, RALGDS, PLRG1, PSKH1,
PCYOX1, MIF, PLEKHM3, PRDM15, NEURL2, ISOC1, TATDN3, HMGCL, CYC1, POLE4, FAM234A, PDIA4, BIN2, APIP, DCAF12, CAPN7, EIF2B4, H2AZ2, DEK, ZNF121, POM121C, ZNF266, SYAP1, RB1, MRFAP1L1,
ZNF707, CYP7B1, PIP4K2C, ARFGAP1, YRDC, CDK5RAP3, CHST11, CBX4, ELP4, AHI1, RAD52, BLCAP, IFNAR1, AFF4, TFIP11, ESCO2, MT1X, HIC1, ZNF600, VPS29, MBD4, CERS6, RBBP7, NOP58, CCDC15,
TM9SF1, ZNF594, TRIT1, FAM43A, MRPS33, UQCRC1, LRSAM1, ATP5MF-PTCD1, ZBTB43, AP2B1, PIAS2, MAPK8IP3, ZNF655, RBM34, SLTM, FYRD1, SLF1, PARP1, MRI1, DCK, CGGBP1, TRAM2, RALGPS2, ATMIN, HSF2BP,
HADHB, IBTK, BRF2, SNRPB2, RBM14, ME2, RPL7A, STRAP, SRGN, PPP1CA, ZDHHC18, RBBP6, RANBP2, BRMS1, CEP85, LOC652276, RNF32, SUPT5H, UHRF2, UTP18, UBR1, MYL12B, RPS27, NUDT18, PARK7,
NUDCD1, ANKRD26, CPOX, APPL1, DHX38, TMEM120B, CCDC69, IDH3G, CNOT10, ZNF844, FKBP1A-SDCBP2, STK11IP, RSF1, STYXL1, RPS14, FBXL5, SNX10, APEX1, CTU2, TEX2, RRAGA, AFG3L2, EPB41L2, H2AC13, LOC100499467,
KIF18A, RPS16, HSPA9, NOD1, RELL2, URM1, NEIL2, PLGRKT, POLR2E, LINC00265, DDX46, LMNTD2, SKIL, AFF1, BIRC6, ARMC1, RNF32-DT, NSUN3, LHFPL2, DOLK, ARV1, MRPS14, LOC100288846, SNRPA1, ZDHHC16,
GLI4, ZNF321P, METTL2A, POC1A, EXOC7, PCNT, CSPP1, RNF123, DCTN6, WDR91, SPSB1, ATP6V1H, ORC3, KIF14, TMEM267, NANS, GMDS, TSPAN17, RPL19, FADS2, ZRSR2, TAF1, HILPDA, PDIA3, MSANTD2,
MED18, HPS4, TBL2, XRCC2, TASP1, KLHL7, SLC25A1, IRF8, RASSF1, ELP3, BBS10, CYLD, MYO9A, TNFRSF1B, KLHL11, LIMD2, CHCHD1, RPF2, DIPK1A, SNHG32, PRMT5, SKA1, ASL, NHLRC3, EBPL,
YIPF5, MAST2, ABT1, PHF20L1, SMG6, CHCHD4, DSCC1, CHPF2, COX4I1, SASS6, BMS1P4, CCDC9, RPL35A, FAM229B, C1orf50, DDX17, PPP2CB, OXLD1, TRIM32, MARCHF3, TRPC4AP, MGME1, LINC01547, YBEY, BECN1,
ATP5IF1, PGRMC1, BTBD10, MIEF1, THADA, SAXO6, PPP2R1B, TMEM161B, AP5S1, GRHPR, KBTBD4, CCDC122, PCIF1, BIN3, TAF13, PDSS2, USP10, C1orf35, RETREG2, BRCC3, SLC43A2, LYPLA2, MAN2B2, ZNF14, SCYL3,
OSTC, RNF170, SNHG10, TMEM106A, GEMIN7, NCK1, MAD2L1BP, PTRH2, GLOD4, EIF3H, MAP3K14, CFAP298, BBS4, PSMD4, LAMP1, OSGEP, IP6K2, FPGT, SPIB, TERF1, IDI1, LOC400752, SMU1, STXBP4, SCARB1,
ARHGEF39, MEF2B, B3GALT6, HSPA5, PPOX, PITHD1, FPGT-TNNI3K, NUP85, ATP6V1G1, TUBGCP6, FOXO1, MOGS, RNF4, PKD2, RINL, ADAM15, POLR3A, DPH6, RBM45, RAB1A, DCTN4, PPP2R3B, TBC1D7, XRCC4, MYO5A,
ENDOG, PECR, DDX60L, MT2A, MCOLN2, ZNF546, TEP1, MED4, DPP7, NECAP1, KLHDC3, ZNF789, CFAP97, APBB3, EIF2B1, PRR13, GTF2A2, AARS1, GNPDA2, VPS13A, VCF1, MGMT, PGS1, UBE2W, TXNDC17,
SKIC8, TMEM126A, TOP3B, HMX2, ZNF160, MZT2B, DISP1, ZNF25, TIMM22, RRP15, H6PD, PARL, MAGEH1, LBH, PSMD12, PDE6D, MED15, TTK, MTIF3, FRG1, UNC45A, KIF13B, NUP210, FLVCR1, TMED2,
SOCS5, C9orf78, FAU, AHI1-DT, EXO5, HAUS3, ANKFY1, LIMK2, SKP2, ZNF35, AP3S1, SOX4, ELAC1, PLD2, ABCD3, GIGYF2, LMNA, CDK6, NGRN, ZFYVE16, RPL13A, TRAPPC14, YIPF3, RTCA, PLCG2,
LTO1, APTX, ALDOC, ZNF700, ARPC1A, CPSF6, SACK1G, TRAPPC4, PISD, RPL34, ADPRS, IMPA1, OGT, PEMT, NFRKB, SEC23A, CWC25, C15orf40, PTTG1, BLTP3A, CHD2, SPRYD4, MRPS31, INTS3, GNL3,
APMAP, FRA10AC1, NOSIP, CNOT11, GLB1L, CLEC16A, FNBP1, HES6, NANP, AAGAB, TAF5L, SCO1, RABEPK, RPAIN, RAB5C, PIK3R4, RNASEH1-DT, CBLL1, SLC15A4, CAMLG, H3C11, MKNK2, HNRNPH1, MTHFD2L, NDUFS7,
GAN, HEATR5A, CHIC2, ZNF671, NARS1, RRAGC, LOC728613, ZBED5, PTCD2, OAZ2, ZWILCH, MITD1, PSME3, TGFBR1, BCL7C, NDUFB9, MAP3K13, MDH1, ZDHHC3, PARPBP, AQR, SNHG7, IPPK, KNTC1, ATP6V0A2,
DDB2, ZNF562, POLR2D, GPR55, SEC11A, IL4R, ILKAP, PPIL4, TAPT1-AS1, AP1B1, R3HDM4, DGCR2, PEX6, TTC4, MRPS24, RPS7, RTF1, GATC, NDUFA3, OSTF1, ANAPC13, RRP1, GSTM4, NDUFAF7, VEZT,
GINS1, NEMP1, ERRFI1, RALB, OGFR, GLRX3, SLIRP, CRYL1, KDM4A, YTHDF3, DYNLT1, PBX3, STRADB, BCAT2, UMPS, DCAF5, METTL2B, AP1M1, NPM3, TIGD4, ARHGAP30, PDCD5, NSRP1, TMEM184C, EXOSC2,
RFC1, WDR48, GGCX, RAB33B, CHCHD2, POLR2H, TMEM167A, EIF4A3, ZDHHC7, LINC00526, RPP25L, TRIM56, RSRP1, PRPF6, C5orf22, DICER1, B4GALT7, POLR1C, UQCC2, TIMM17A, BPHL, PANX1, DIDO1, OGA, MMUT,
CCT8, PMVK, COQ10B, ZNF784, PLXNA3, PUS7, TUBB2A, TMED10, SIL1, SNRPA, MYCBP, PRPF19, TM9SF2, POLR1E, ICMT, WASHC5, HAT1, ACER2, CIB1, ETV3, CCDC171, CLN5, ZBTB26, ATP6V0A1, SLBP,
PEX3, LOC645513, RWDD2A, MSL3, PPP2R5A, PHF2, CPNE8, MLXIP, CTDSPL2, ZKSCAN7, CDIN1, METTL6, PJA2, ZNF764, PAICS, ITPR3, ZSWIM3, ZCCHC4, RRP7A, COMMD1, MAP2K5, NDUFA9, PPIH, GON7, RPL39L,
RRM2B, TMEM14A, XTBD1, CEP55, ERGIC3, TNFRSF14, NMD3, TXNDC16, HSP90AA1, GGNBP2, GTSE1, FBF1, SUCLG1, NEU3, NUP188, DUS4L, PIGN, AVL9, HERC5, CYTIP, UBA52, MRPL10, DNAJB5, NDUFV1, ATP1A1-AS1,
INTS5, COA4, USP39, LYAR, ZSCAN21, KPTN, HARS2, NFATC3, SLC25A37, GARS1, TERF2, MIR1539, TRMT10C, TTC28-AS1, TTC3, LOC730101, PREB, GCC1, RANBP6, COPG1, NOC3L, ARFGEF1, CFAP410, AKAP1, SLC30A6,
ASCC2, TMEM177, RPS6KB2, LSM7, ZNF44, GEMIN4, POLA2, TWF1, ARF5, GOLT1B, BCL2L2-PABPN1, SSRP1, NIPA2, ALKBH4, SART1, ALDH4A1, AAR2, TBC1D13, DCP2, PHIP, TRNAU1AP, TMEM131, SRPRA, EYA3, PRMT9,
CUL9, MAGT1, LOC441242, KDM1A, UBOX5, MIR1181, ZPR1, C2orf68, LACTB2, TRIP13, RAB24, SUMO1, ZC3H13, ZNF621, TNFAIP8, CBR1, SFXN4, RPL28, PPM1M, XPC, CDC26, NXT1, ATP5F1C, SENP5, JPT2,
LEO1, ERCC3, MESD, CPTP, MLH1, MIR632, COX6B1, ELAPOR2, DNASE2, CMSS1, TMEM203, LOC100128881, XPNPEP1, ZBTB49, HNF1B, SMARCA4, GPX4, METTL22, BOLA3, LSP1, SRSF9, MPHOSPH6, NPC1, BRD9, TIPARP,
MAD1L1, TMF1, PITPNA, STK38, GSTCD, PNPT1, RECQL, ATP5F1E, PWP2, TRNT1, ARHGEF1, GPS1, DESI2, XPO5, MPHOSPH8, IRF3, RING1, RANBP3, PAXBP1, NDUFV2, PAK4, LOC100505681, NDUFA13, EEF1A1, MMAB,
SYNRG, HBS1L, ANKRD13C, HSBP1, DAPP1, RNPEPL1, TOR3A, WFDC3, ZBED8L, NRARP, GSK3A, KHNYN, DDOST, ZC3H10, TMEM120A, OFD1, KDM4B, NRROS, PCBD2, GOT1, NUDC, AGTPBP1, FKBP1A, YWHAB, ZNF783,
CLNS1A, RTF2, TRAPPC8, PPM1G, PEX11G, DUS1L, IFT22, SLC66A1, NAB1, SKP1, TMEM214, ZNF611, APLF, HEATR5B, SEC61G, PPP2R3C, NOCT, TCTA, KLHL26, STAT2, CDKN2B-AS1, COX11, NDUFS3, LOC100505894, MBD1,
OXSM, TTPAL, MRPL37, PLK1, NISCH, ELOC, COG8, TCAIM, LOC257396, ADPRM, PHKG2, VMP1, ITSN2, BARD1, KDM5B, ACAD9, CAMK2D, RGS16, POLK, NSMF, ENOSF1, CACNB1, MTHFSD, ARRDC2, SPG7,
ALKBH1, PPA1, HADHA, ACOX3, TRAF2, RLF, DNAJB6, GPSM2, BPGM, TMEM167B, MIR1538, PANK3, KLHL12, TOR1AIP2, UBE2E2, SNAI1, ATR, CMC1, METTL23, GAA, FAM227B, PCMTD2, BSCL2, EBP, MANF,
CCDC121, RAP1B, CEP41, PRELID3B, FAR1, DIAPH1, KIF11, ZNF343, NKTR, LRRFIP2, TRIP11, XRCC6, ARL14EP, NDUFV3, ECE1, VPS33B, RPP38-DT, KCNN3, USP21, ALG12, NCBP1, RSBN1, PPP1R8, SURF2, INTS8,
FRMD8, FDX2, OPA1, STARD4, ERCC6L2, RBM18, THUMPD2, MRPS21, TWF2, UBE2S, SNX14, DYNC1LI2, OSBPL11, TAF1B, MYL6B, LOC728752, PHRF1, MRPS18A, OGFOD3, KPNA2, IER3IP1, DDX5, KLHL2, CENPA, MAP1S,
ANXA2, KLHDC2, ZCRB1, SIRT6, RPUSD4, CCNG1, APRT, TRADD, ZNF512, LOC100507564, ZNF41, TSR3, RIDA, TRIM59, GLE1, WNK1, ARF3, LEMD2, PLEKHA8, TK1, OTUD7B, BCS1L, PDCD2L, TBC1D10C, TKFC,
GGCT, EMC8, RPPH1, MRPS12, EXOSC4, SUCLA2, DDIT3, RPRD1B, CHCHD5, IL17RB, RSAD1, XRCC5, GNPTAB, IAH1, SYF2, UBE3C, TENT2, MOAP1, C1orf74, FAM168B, IKBKB, POLB, KRCC1, KPNB1, MAN2B1
